negative regulation of ruffle assembly
Homo sapiens, Gene Ontology annotations

Any process that stops, prevents or reduces the frequency, rate or extent of ruffle assembly.

Identifier: GO:1900028
Synonyms: down regulation of membrane ruffle formation; down regulation of membrane ruffling; negative regulation of membrane ruffle formation; negative regulation of membrane ruffling
Parent terms: is a negative regulation of plasma membrane bounded cell projection assembly; is a regulation of ruffle assembly
Regulates: negatively regulates ruffle assembly
Aspect: biological process
Evidence codes: IBA biological aspect of ancestor; IDA direct assay; IEA electronic annotation; IMP mutant phenotype; ISS sequence or structural similarity; NAS non-traceable author statement

Genes annotated directly (7):
- ABI3 (ABI family member 3): involved in, NAS (happens during cellular response to platelet-derived growth factor stimulus) PMID:18480067
- ARHGAP24 (Rho GTPase activating protein 24): involved in, IBA
- EVL (Enah/Vasp-like): involved in, IMP PMID:23153535
- KANK1 (KN motif and ankyrin repeat domains 1): involved in, IDA PMID:19171758
- PFN2 (profilin 2): involved in, IMP PMID:23153535; IEA
- STAP1 (signal transducing adaptor family member 1): involved in, ISS; IEA
- TACSTD2 (tumor associated calcium signal transducer 2): involved in, ISS; IEA
